Organism: Homo sapiens
Source: Harmonizome dataset HMDB Metabolites of Enzymes
Set type: metabolite
Association: protein-metabolite associations by manual literature curation
Measurement: association by literature curation

Genes (34):
APOA1, APOA4, APOA5, APOB, APOC3, APOE, CD36, CEL, CES1, CETP, CPT1A, CPT1B, CPT2, DGAT1, DGAT2, LIPA, LIPC, LIPE, LIPF, LIPG, LPL, MGLL, MOGAT1, MOGAT2, MOGAT3,
MTTP, P4HB, PLB1, PNLIP, PNLIPRP1, PNLIPRP2, PNPLA3, PNPLA4, SLC27A1

Set: TG(14:0/22:6(4Z,7Z,10Z,13Z,16Z,19Z)/22:1(13Z))
Link: http://www.hmdb.ca/metabolites/HMDB42914
